Set: TG(20:4(5Z,8Z,11Z,14Z)/22:6(4Z,7Z,10Z,13Z,16Z,19Z)/20:4(5Z,8Z,11Z,14Z))
Species: Homo sapiens
Database: Harmonizome dataset HMDB Metabolites of Enzymes
Link: http://www.hmdb.ca/metabolites/HMDB54320
Set type: metabolite
Association: protein-metabolite associations by manual literature curation
Measurement: association by literature curation

Genes (34):
- APOA4 (apolipoprotein A4)
- APOE (apolipoprotein E)
- LIPA (lipase A, lysosomal acid type)
- PLB1 (phospholipase B1)
- MOGAT1 (monoacylglycerol O-acyltransferase 1)
- SLC27A1 (solute carrier family 27 member 1)
- CPT1B (carnitine palmitoyltransferase 1B)
- P4HB (prolyl 4-hydroxylase subunit beta)
- CPT2 (carnitine palmitoyltransferase 2)
- MOGAT3 (monoacylglycerol O-acyltransferase 3)
- LIPC (lipase C, hepatic type)
- PNLIPRP1 (pancreatic lipase related protein 1)
- APOA1 (apolipoprotein A1)
- LIPE (lipase E, hormone sensitive type)
- MTTP (microsomal triglyceride transfer protein)
- LPL (lipoprotein lipase)
- PNPLA4 (patatin like domain 4, phospholipase and triacylglycerol lipase)
- APOA5 (apolipoprotein A5)
- APOC3 (apolipoprotein C3)
- PNPLA3 (patatin like domain 3, 1-acylglycerol-3-phosphate O-acyltransferase)
- CETP (cholesteryl ester transfer protein)
- LIPG (lipase G, endothelial type)
- MOGAT2 (monoacylglycerol O-acyltransferase 2)
- DGAT2 (diacylglycerol O-acyltransferase 2)
- DGAT1 (diacylglycerol O-acyltransferase 1)
- CD36 (CD36 molecule (CD36 blood group))
- PNLIPRP2 (pancreatic lipase related protein 2 (gene/pseudogene))
- PNLIP (pancreatic lipase)
- LIPF (lipase F, gastric type)
- APOB (apolipoprotein B)
- CES1 (carboxylesterase 1)
- MGLL (monoglyceride lipase)
- CEL (carboxyl ester lipase)
- CPT1A (carnitine palmitoyltransferase 1A)
